Organism: Rattus norvegicus
Source: Gene Ontology annotations
Aspect: molecular function
Evidence codes: IBA biological aspect of ancestor; IEA electronic annotation; ISO sequence orthology; ISS sequence or structural similarity

Genes annotated directly (3):
- Decr2 (2,4-dienoyl-CoA reductase 2): enables, ISO
- Pecr: enables, IEA; ISS; IBA; ISO; 1 more
- Tecr (trans-2,3-enoyl-CoA reductase): enables, IEA

GO term: trans-2-enoyl-CoA reductase (NADPH) activity
Catalysis of the reaction: acyl-CoA + NADP+ = trans-2,3-dehydroacyl-CoA + NADPH + H+.
Identifier: GO:0019166
Parent terms: is a oxidoreductase activity, acting on the CH-CH group of donors, NAD or NADP as acceptor
